MEG3 (Homo sapiens): relations recorded in curated interaction databases

MEG3 interacts with CTNNB1 (BioGRID) [PMID 35968358]; GSK3B (BioGRID) [PMID 35968358]; RIGI (BioGRID) [PMID 32513696]; STAT3 (BioGRID) [PMID 31320837].